MMAB (Homo sapiens): relations recorded in curated interaction databases

MMAB interacts with AARS2 (BioGRID) [PMID 34079125]; ACAD9 (BioGRID) [PMID 32877691]; ACE2 (BioGRID) [PMID 36057605]; ANXA8 (BioGRID) [PMID 35831314]; AUH (BioGRID) [PMID 32877691]; AURKAIP1 (IntAct/BioGRID) [PMID 29568061]; C1QBP (BioGRID) [PMID 32877691]; C8orf82 (BioGRID) [PMID 32877691]; CALR (IntAct) [PMID 32814053]; CBY2 (IntAct/BioGRID) [PMID 25416956, 25910212]; CCDC90B (BioGRID) [PMID 32877691]; CD59 (BioGRID) [PMID 33961781]; CDK5R1 (IntAct/BioGRID) [PMID 28514442]; CEP135 (IntAct) [PMID 35709258]; CLPP (BioGRID) [PMID 31056398, 32628020]; COX15 (BioGRID) [PMID 32877691]; COX8A (BioGRID) [PMID 34079125]; CRYZ (BioGRID) [PMID 32877691]; CS (BioGRID) [PMID 32877691, 34079125]; CUL7 (BioGRID) [PMID 24711643]; DBT (BioGRID) [PMID 33961781]; DDX28 (BioGRID) [PMID 32877691]; DDX39A (BioGRID) [PMID 32393512]; DHX30 (BioGRID) [PMID 32877691]; DLST (IntAct) [PMID 32814053].
MMAB interacts with DNAJC15 (BioGRID) [PMID 33957083]; DNAJC19 (BioGRID) [PMID 33957083]; DPYSL2 (BioGRID) [PMID 33961781]; DPYSL4 (BioGRID) [PMID 33961781]; DPYSL5 (BioGRID) [PMID 33961781]; ECHDC2 (IntAct/BioGRID) [PMID 28514442]; EXD2 (BioGRID) [PMID 32877691]; FAF1 (BioGRID) [PMID 26389662]; FAM133A (BioGRID) [PMID 33961781]; FASTKD2 (BioGRID) [PMID 32877691]; FASTKD3 (BioGRID) [PMID 32877691]; FASTKD5 (BioGRID) [PMID 32877691]; FDPS (IntAct/BioGRID) [PMID 28514442]; FHIP2B (IntAct) [PMID 34882091]; GATD3 (BioGRID) [PMID 32877691]; GFM1 (BioGRID) [PMID 32877691]; GFM2 (BioGRID) [PMID 32877691]; GNB2 (BioGRID) [PMID 33961781]; GRSF1 (BioGRID) [PMID 29395067, 32877691]; HADH (BioGRID) [PMID 26344197]; HINT2 (BioGRID) [PMID 32877691]; HSCB (IntAct/BioGRID) [PMID 28380382, 33957083]; HSPD1 (IntAct/BioGRID) [PMID 29568061]; IMMP1L (IntAct/BioGRID) [PMID 31617661]; IMMP2L (IntAct/BioGRID) [PMID 31617661].
MMAB interacts with LONP1 (BioGRID) [PMID 32877691]; LRPPRC (BioGRID) [PMID 32877691]; MCU (BioGRID) [PMID 32877691]; MCUB (BioGRID) [PMID 32877691]; MCUR1 (BioGRID) [PMID 32877691]; MDH2 (BioGRID) [PMID 32877691]; METTL15 (BioGRID) [PMID 32877691]; METTL17 (BioGRID) [PMID 32877691]; MGST3 (IntAct) [PMID 29568061]; MPP2 (BioGRID) [PMID 33961781]; MRM1 (BioGRID) [PMID 29568061]; MRPL11 (BioGRID) [PMID 32877691]; MRPL58 (IntAct/BioGRID) [PMID 20186120, 32877691]; MRPS12 (BioGRID) [PMID 32877691]; MRPS26 (BioGRID) [PMID 32877691]; MRRF (IntAct/BioGRID) [PMID 26186194, 28514442, 32877691]; MTERF3 (BioGRID) [PMID 32877691]; MTG1 (BioGRID) [PMID 32877691]; MTG2 (BioGRID) [PMID 32877691]; MTIF2 (BioGRID) [PMID 32877691]; MTIF3 (BioGRID) [PMID 32877691]; MTNAP1 (BioGRID) [PMID 32877691]; MTRES1 (BioGRID) [PMID 32877691]; MTRF1 (BioGRID) [PMID 32877691]; MTRF1L (BioGRID) [PMID 32877691].
MMAB interacts with MTRFR (BioGRID) [PMID 32877691]; MTRR (HPRD) [PMID 15347655]; MYG1 (BioGRID) [PMID 33961781]; NEK7 (IntAct) [PMID 32814053]; NGRN (BioGRID) [PMID 32877691]; NOTCH2NLA (BioGRID) [PMID 33961781]; NUDT6 (IntAct/BioGRID) [PMID 28514442]; NUDT8 (BioGRID) [PMID 33961781]; OPTN (IntAct) [PMID 32814053]; OTC (BioGRID) [PMID 32877691]; OXLD1 (IntAct/BioGRID) [PMID 26186194, 28514442]; OXNAD1 (IntAct/BioGRID) [PMID 28514442]; PARL (IntAct/BioGRID) [PMID 31617661]; PDHA1 (BioGRID) [PMID 34079125]; PDK1 (IntAct/BioGRID) [PMID 29568061]; PIAS4 (BioGRID) [PMID 33961781]; PMPCA (BioGRID) [PMID 32877691, 33961781]; PMPCB (BioGRID) [PMID 32877691, 33961781]; RAB11B (BioGRID) [PMID 33961781]; RAB11FIP1 (BioGRID) [PMID 33961781]; RBPJ (BioGRID) [PMID 33961781]; RHOG (BioGRID) [PMID 31871319]; RP9 (BioGRID) [PMID 35831314]; RPIA (BioGRID) [PMID 33961781]; RPS27A (BioGRID) [PMID 33961781].
MMAB interacts with RPUSD3 (BioGRID) [PMID 32877691]; RPUSD4 (BioGRID) [PMID 32877691]; SERPINB2 (IntAct/BioGRID) [PMID 28514442]; SERTAD1 (BioGRID) [PMID 33961781]; SFXN1 (IntAct/BioGRID) [PMID 29568061]; SLIRP (BioGRID) [PMID 32877691]; SSBP1 (BioGRID) [PMID 32877691]; SURF1 (BioGRID) [PMID 32877691]; TACO1 (BioGRID) [PMID 32877691]; TBRG4 (BioGRID) [PMID 32877691]; TEFM (BioGRID) [PMID 32877691]; TEKT2 (IntAct/BioGRID) [PMID 26186194, 28514442]; TFAM (BioGRID) [PMID 32877691]; TMEM18 (BioGRID) [PMID 33961781]; TMEM192 (BioGRID) [PMID 33545068]; TMEM70 (BioGRID) [PMID 32877691]; TNFAIP3 (BioGRID) [PMID 33961781]; TNNT1 (BioGRID) [PMID 33961781]; TRAP1 (BioGRID) [PMID 34079125]; TRIM67 (BioGRID) [PMID 36215168]; TRIM68 (BioGRID) [PMID 33961781]; TRMT61B (IntAct/BioGRID) [PMID 28514442, 29568061]; TRUB2 (BioGRID) [PMID 32877691]; TSFM (BioGRID) [PMID 32877691]; TUFM (BioGRID) [PMID 32877691].
MMAB interacts with UBA52 (BioGRID) [PMID 33961781]; UBB (BioGRID) [PMID 33961781]; UBC (BioGRID) [PMID 33961781]; UBLCP1 (BioGRID) [PMID 35831314]; VWA8 (BioGRID) [PMID 32877691]; ZCCHC9 (BioGRID) [PMID 33961781]; ZDHHC5 (BioGRID) [PMID 33961781]; ZRANB1 (BioGRID) [PMID 35944360].